Organism: Homo sapiens
Source: Human Phenotype Ontology gene annotations

Genes with this phenotype in their diseases (3):
- CLEC7A (C-type lectin domain containing 7A): Candidiasis, Familial, 4 (OMIM:613108)
- IKZF2 (IKAROS family zinc finger 2): immunodysregulation with variable immunodeficiency and autoimmunity (OMIM:621233, 1/2)
- STAT1 (signal transducer and activator of transcription 1): autoimmune enteropathy and endocrinopathy - susceptibility to chronic infections syndrome (OMIM:614162, 1/5)

Phenotype: Recurrent vulvovaginal candidiasis
Recurrent infection involving the vulva, vagina, and adjacent crural areas, whereby the causative agent belongs to the genus Candida.
Identifier: HP:0012204
Parent terms: is a Recurrent mucocutaneous candidiasis
